Organism: Homo sapiens
Source: GenCC gene-disease validity submissions

Genes (1):
- SMARCD2 (SWI/SNF related BAF chromatin remodeling complex subunit D2): strong (autosomal recessive, Labcorp Genetics (formerly Invitae)) PMID:28369036 PMID:33025377; strong (autosomal recessive, PanelApp Australia) PMID:28369034 PMID:28369036

Disease: specific granule deficiency 2
Identifier: MONDO:0044208
